Organism: Homo sapiens
Source: Harmonizome dataset COMPARTMENTS Text-mining Protein Localization Evidence Scores
Set type: cellular component
Association: protein-cellular component associations from automated text-mining of biomedical literature
Measurement: association by text-mining

Genes (166):
ARF1, COPE, COPB2, ARFGAP2, CDKN2A, COPA, ARFGAP3, COPZ2, ARF3, GOLPH3, RAB1B, COPZ1, RAP2B, SAR1A, ARF4, COPG1, COPB1, SEC24D, COPG2, KCNK3, SCYL1, ANXA4, LMAN1, BATF2, ARF5,
KDELR1, ARFIP1, CYTH1, TMED2, SLC35F1, STPG1, ASAP1, NSF, SEC13, RAB2A, SEC24B, PLD1, PEX11B, ARCN1, SEH1L, SEC24C, NUP85, SEC23A, GPR15, RAB1A, TMED10, ADAR, LMAN2, NCDN, PI4KA,
MIA2, AZIN1, CAPN8, KCNK9, NUP133, ARF6, PNPLA2, TGOLN2, PDE4C, GNL1, AGAP1, GCNT1, WDR36, DNAJA2, NUP37, KLRC3, ARAP1, HELB, KLC2, ST6GAL1, BNIP1, CDC42, CDK13, FLNB, TAPBP,
RDH5, MIA3, AP2S1, CTBP1, COG6, PLIN3, AP1S1, SH3KBP1, COG5, STX5, SSX2IP, RFK, NUP107, NAPG, ARFRP1, EDF1, KLC3, COG7, VAMP7, STX17, MAP9, GOLGA5, MIA, BET1, FTCD,
SCFD1, TRIM32, EBAG9, RGS19, STX18, DBNL, PMP2, BICD2, GOSR2, RACK1, CIDEC, TAP1, ACE, DBN1, RPL19, PDE4B, DRD3, COG8, KIF5C, GOLGA3, DMRT1, SLC25A17, SCG3, BSCL2, RAB6A,
PLIN2, MGAT5, NUP153, AHRR, RAC2, CDK5R1, MRM2, DDOST, CAND1, RER1, GCNT4, SCARF1, HLA-B, PGAM2, NCS1, AASDHPPT, MRS2, RAB13, SREBF2, CHPF, CDK11A, PDE4D, ARHGAP21, RASD1, TFR2,
YWHAB, BICD1, VAMP2, CANX, CCNE1, FOXL2, DCTN1, BPGM, PGAM1, ERP29, VAPA, SLC6A4, FIG4, PEX3, GCNT2, TPPP

Gene list: copi-coated vesicle
A vesicle with a coat formed of the COPI coat complex proteins. COPI-coated vesicles are found associated with Golgi membranes at steady state, are involved in Golgi to endoplasmic reticulum (retrograde) vesicle transport, and possibly also in intra-Golgi transport. (Gene Ontology, GO_0030137)
